PMC7592539-12885 2020 7456 MOESM4 ESM.xlsx-Sup TableS3 LMS Del Genes Conf-17Q25 3 TP63
Homo sapiens, Enrichr library Rummagene transcription factors

Study: PMC7592539
Set type: gene sets mined from supplementary tables of open-access papers
Resource: https://rummagene.com/

Genes (62):
ACTG1 ALYREF ANAPC11 ARHGDIA ARL16 ASPSCR1 BAHCC1 BAIAP2 CCDC137 CCDC57 CD7 CSNK1D CYBC1 DCXR DUS1L FAAP100 FASN FN3K FN3KRP FOXK2 FSCN2 GCGR GPS1 HEXD HGS
LMTK1 LRRC45 MAFG MCRIP1 METRNL MRPL12 MYADML2 NARF NDUFAF8 NOTUM NPB NPLOC4 OGFOD3 OXLD1 P4HB PCYT2 PDE6G PPP1R27 PYCR1 QTGAL RAB40A RAB40AL RAB40B RAC3 RFNG
SECTM1 SIRT7 SLC16A3 SLC25A10 SLC38A10 TBCD TEPSIN TEX19 TSPAN10 UTS2R WDR45B ZNF750
